Organism: Homo sapiens
Source: Enrichr library PFOCR Pathways 2023
Set type: genes read from a pathway figure of a published paper
Resource: https://pfocr.wikipathways.org/

Genes (11):
- BDNF (brain derived neurotrophic factor)
- BMP2 (bone morphogenetic protein 2)
- GSK3B (glycogen synthase kinase 3 beta)
- HES1 (hes family bHLH transcription factor 1)
- KDM2B (lysine demethylase 2B)
- MAK (male germ cell associated kinase)
- NFIB (nuclear factor I B)
- PAX6 (paired box 6)
- SUZ12 (SUZ12 polycomb repressive complex 2 subunit)
- ZEB1 (zinc finger E-box binding homeobox 1)
- ZEB2 (zinc finger E-box binding homeobox 2)

Gene set: PMC7260844 F1
Study: PMC7260844
